Penicillium janthinellum: curated Gene Ontology annotations
Source: UniProt-GOA
Evidence codes: EXP inferred from experiment; IDA direct assay; ISS sequence or structural similarity

(2E,6E)-farnesyl diphosphate synthase activity (molecular function, GO:0004337)
- janG (Geranylgeranyl pyrophosphate synthase janG): enables, ISS

aspartic-type endopeptidase activity (molecular function, GO:0004190)
- pepB (Penicillopepsin-3): enables, ISS
- pepA (Penicillopepsin-2): enables, IDA PMID:20306982; enables, EXP PMID:10850809
- P00798 (Penicillopepsin-1): enables, EXP PMID:4946839

dimethylallyltranstransferase activity (molecular function, GO:0004161)
- janG: enables, ISS

geranylgeranyl diphosphate synthase activity (molecular function, GO:0004311)
- janG: enables, ISS

extracellular region (cellular component, GO:0005576)
- pepB: located in, ISS
- pepA: located in, IDA PMID:20306982; located in, ISS
- P00798: located in, ISS

peroxisomal matrix (cellular component, GO:0005782)
- P11934 (Catalase): located in, ISS
